Disease: Hereditary papillary renal cell carcinoma
Species: Homo sapiens
Database: Orphanet rare diseases and associated genes
Description: A rare familial renal cancer syndrome characterized by a predisposition for developing bilateral and multifocal classic type papillary renal cell carcinomas (formerly known as type 1 papillary renal cell carcinoma until the 2022 WHO classification of renal tumors).
Identifier: ORPHA:47044
Parent terms: is a Inherited renal cancer-predisposing syndrome

Associated genes (1):
- MET (MET proto-oncogene, receptor tyrosine kinase): disease-causing germline mutation(s)
